# ZNF773 (zinc finger protein 773)

Organism: Homo sapiens
Source: DoRothEA, low-confidence levels D and E
Confidence scale: A (highest, curated) to E (lowest, predicted from motifs or co-expression)

Confidence E, positive mode of regulation (61):
ZNF549, ZNF383, LY6G5B, ZNF550, ZIK1, ZNF3, RPP14, SLC4A5, ZKSCAN8, LINS1, ZNF350, CEP95, GON4L, PRPF38B, ZNF543, ZSCAN25, ZNF416, ZNF606, ZNF800, ZNF256, PIGL, RBBP6, ZNF136, ZNF230, RNMT,
TBP, ZNF669, ZNF7, RBM25, ZNF432, SUPV3L1, DDX42, ZNF317, TRIM39, HSPA14, PARL, ZNF426, ZNF418, DIS3, ZNF529, CWF19L1, MTPAP, ZNF75A, ZNF419, ZNF134, DICER1, NFX1, TEX10, SLFN5, ZNF530,
BLTP3A, IST1, ZSCAN12, ZNF155, AKAP8, ANGEL2, ZNF587B, ZNF304, DDX19B, ZNF26, RMP64
